Gene list: IBRUTINIB
Species: Homo sapiens
Database: Harmonizome dataset DGIdb Drug Targets 2026
Description: A member of the class of acrylamides that is (3R)-3-[4-amino-3-(4-phenoxyphenyl)pyrazolo[3,4-d]pyrimidin-1-yl]piperidine in which the piperidine nitrogen is replaced by an acryloyl group. A selective and covalent inhibitor of the enzyme Bruton's tyrosine kinase, it is used for treatment of B-cell malignancies. (Chemical Entities of Biological Interest Ontology, CHEBI_76612)
Link: https://dgidb.org/results?searchType=drug&searchTerms=IBRUTINIB
Set type: drug
Association: protein-drug associations by data aggregation and curation
Measurement: association by data aggregation

Genes (29):
PLCG2, MYD88, BTK, BMX, SMARCA4, TXK, CSF3R, TEC, BLK, LYN, KCNQ1, HCK, PIM1, ATM, ITK, MYC, ABCG2, FYN, ERBB4, ERBB2, FLT3, SRC, LCK, EGFR, JAK3,
YES1, TP53, SMAD3, CYP2D6
